ROPN1B (Homo sapiens): relations recorded in curated interaction databases

ROPN1B interacts with AKAP3 (IntAct/HPRD) [PMID 11278869]; RHPN1 (HPRD) [PMID 10591629]; ROPN1 (IntAct/BioGRID) [PMID 28514442, 33961781]; SPA17 (HPRD) [PMID 10591629].